Set: Serotonin Neurotransmitter Release Cycle
Species: Homo sapiens
Database: Harmonizome dataset Reactome Pathways 2024
Link: https://reactome.org/PathwayBrowser/#/R-HSA-181429
Set type: pathway
Association: protein-pathway associations from curated pathways
Measurement: association by literature curation

Genes (18):
CPLX1 PPFIA1 PPFIA2 PPFIA3 PPFIA4 RAB3A RIMS1 SLC18A2 SNAP25 STX1A STXBP1 SYN1 SYN2 SYN3 SYT1 TSPOAP1 UNC13B VAMP2
